LMOD2
Homo sapiens, miEAA, miRTarBase mature

microRNAs (4):
- hsa-miR-137-3p
- hsa-miR-3163
- hsa-miR-5692a
- hsa-miR-944
